adrenal gland disease
Homo sapiens, Harmonizome dataset GWASdb SNP-Disease Associations

An endocrine system disease that is located_in the adrenal gland. (Human Disease Ontology, DOID_9553)

Link: http://jjwanglab.org/gwasdb/gwasdb2/gwasdb2/go_trait/DOID:9553
Set type: disease
Association: gene-disease associations by manual GWAS curation
Measurement: genetic association by data aggregation from genome-wide association and other genetic association studies

Genes (56):
- ZKSCAN5 (zinc finger with KRAB and SCAN domains 5)
- ZNF789 (zinc finger protein 789)
- ZNF655 (zinc finger protein 655)
- CPSF4 (cleavage and polyadenylation specific factor 4)
- ZCWPW1 (zinc finger CW-type and PWWP domain containing 1)
- PVRIG (PVR related immunoglobulin domain containing)
- SULT2A1 (sulfotransferase family 2A member 1)
- ZBED8L (ZBED8 like)
- ATP5MF (ATP synthase membrane subunit f)
- PTCD1 (pentatricopeptide repeat domain 1)
- CYP3A5 (cytochrome P450 family 3 subfamily A member 5)
- ARPC1A (actin related protein 2/3 complex subunit 1A)
- ADAM32 (ADAM metallopeptidase domain 32)
- MCM7 (minichromosome maintenance complex component 7)
- TRIM4 (tripartite motif containing 4)
- CRX (cone-rod homeobox)
- PILRB (paired immunoglobin like type 2 receptor beta)
- MYO16 (myosin XVI)
- CYP2C8 (cytochrome P450 family 2 subfamily C member 8)
- CFHR3 (complement factor H related 3)
- ZMIZ1 (zinc finger MIZ-type containing 1)
- TMPRSS15 (transmembrane serine protease 15)
- PRDM11 (PR/SET domain 11)
- GRM5 (glutamate metabotropic receptor 5)
- CNTNAP5 (contactin associated protein family member 5)
- ALCAM (activated leukocyte cell adhesion molecule)
- NUP62 (nucleoporin 62)
- OLA1 (Obg like ATPase 1)
- CES1 (carboxylesterase 1)
- FBXO15 (F-box protein 15)
- TIMM21 (translocase of inner mitochondrial membrane 21)
- CCDC81 (coiled-coil domain containing 81)
- CACNB1 (calcium voltage-gated channel auxiliary subunit beta 1)
- IFNGR1 (interferon gamma receptor 1)
- ADAM23 (ADAM metallopeptidase domain 23)
- KLF12 (KLF transcription factor 12)
- SNRNP48 (small nuclear ribonucleoprotein U11/U12 subunit 48)
- ANKRD62P1-PARP4P3 (ANKRD62P1-PARP4P3 readthrough, transcribed pseudogene)
- ABCA4 (ATP binding cassette subfamily A member 4)
- POPDC1 (popeye domain cAMP effector 1)
- RIMS1 (regulating synaptic membrane exocytosis 1)
- TACC2 (transforming acidic coiled-coil containing protein 2)
- ANK1 (ankyrin 1)
- LOC440040
- CHN2 (chimerin 2)
- C22orf31 (chromosome 22 open reading frame 31)
- CFH (complement factor H)
- NDUFB9 (NADH:ubiquinone oxidoreductase subunit B9)
- CEP152 (centrosomal protein 152)
- MGST3 (microsomal glutathione S-transferase 3)
- DOCK8 (dedicator of cytokinesis 8)
- TOX2 (TOX high mobility group box family member 2)
- PRKCA (protein kinase C alpha)
- CAMK1G (calcium/calmodulin dependent protein kinase IG)
- SNTG1 (syntrophin gamma 1)
- CORO7 (coronin 7)
